CAMK2G (calcium/calmodulin dependent protein kinase II gamma)
Homo sapiens, KEA3, STRING library

Content: functional partners from STRING

Associated proteins (1076):
CACNG4, GRINA, GRIN3B, TUBA1C, MST1R, RASGRF2, PTK2, AXL, ADCY2, C7orf25, PUM2, ATP2B4, NLGN2, RPS6KB2, SPR, PIK3CA, MYL6B, MYL1, UBE2R2, CDH15, CDH17, ZNF516, TUBA1B, JUNB, MERTK,
PPP3CC, LIMK2, GRIK2, NUFIP2, NRGN, ACTN4, JAKMIP1, ADCY3, MAP2K2, CDC20, CASR, EPB41L1, HCK, DLG2, LRRFIP2, SYN3, CHRM3, SLC30A8, MPP4, CACNB2, MAGI3, LRTOMT, MATN4, CAMTA1, PARP4,
CACNA1F, TBL1X, RBM42, CAPN8, SPECC1, TUBA3E, ADCY4, FSTL1, ADCK2, DVL2, FOS, KCNIP1, TIAM1, GRIN1, MAP2K3, KCNH5, RAF1, SNX7, OGT, CSK, TMEM87B, DLGAP5, CAMKK1, GRM7, NLGN4X,
DMAC2, TANC2, ADCK1, SHISA2, CSRP3, ARHGAP45, FMR1, ITGB1, ZNF385D, DLG3, PRKCA, SCN8A, MYL3, SEZ6L, STX2, ZNF544, TRRAP, GMEB2, MAPK1, DLGAP1, GABRB2, PRKAA2, CACNA1D, UBE2Z, DGCR8,
NELL2, PRKAG1, MAP3K20, ACTN3, TH, TNPO3, RYR2, TESC, UNC13C, GRIA1, LDB3, NUAK1, EPHA1, CACNA1A, SAMD11, SIDT2, SYT9, RAB3A, MRPL11, UBLCP1, PPP3CB, CAPN6, REPS1, KIAA2012, NUTF2,
OCM2, FOXP1, SPATA7, CASK, DLL4, CDK3, EPS8L3, HRH1, NIBAN1, CEP97, ATP1A2, MBP, ANKRD52, PRKCG, PPFIA4, EGFR, JAK1, C1QB, IFNGR1, CTNNA2, SV2A, CIB1, PLA2G7, ELAVL1, CTNND1,
ACSBG2, ALOX5, MAP3K10, NPAS1, MAPK4, CALM2, SULT1E1, DGKZ, RASA1, ITPR2, SHANK2, RACK1, CAMKK2, MATN2, TMOD2, TONSL, HDAC5, UBA5, SOHLH2, MYSM1, MAPK11, GUCA1C, ARHGAP33, UBE2E1, USP54,
RHBDL3, CHP1, DEAF1, ITPKA, FRAT2, CRTC1, CREM, BHLHE40, NEURL1, CDC42BPB, CADPS2, STK24, ARR3, APBA2, ASB7, SYNGR1, PPP2R5C, NEK7, MIB1, PLCZ1, PPM1F, SEC24A, SCAF8, KRT9, TIRAP,
PTOV1, PHKA1, TYR, OCM, MYO9A, EPHB6, ACTB, TUBA3C, BCL9L, EPHA3, MEF2D, CIB3, KCNIP2, DACT2, DUS1L, ATRNL1, GABRB1, UBE2K, CIT, YES1, DLGAP3, MAP2K5, GRIN2A, GNG12, RAPGEF6,
SIPA1L1, GRIN2B, RRAS2, ATP2B3, PYGO2, NRXN1, VAMP1, IQGAP2, SPTBN2, AKT2, BACH2, KIF6, WNT6, PCM1, DAPK1, CHRM4, KCNIP4, GSK3A, GUCA1B, PRPSAP1, PRKCZ, BDNF, SNX20, DLK2, SCN5A,
FOXO3, IQGAP1, PPP1R10, TBL1XR1, MAEL, ADRB1, HYPK, GJD2, SRF, NLGN3, ITPKB, UHRF2, CIRSR, ATP8A2, MYO6, SHLD1, BRAF, MPDZ, SYN2, GRM5, ANK2, NTRK2, ADCY1, CACNA1I, TUBB4A,
HOMER1, UBE2T, NDUFB10, HEPACAM, REPS2, UTRN, NEK2, CALB1, PPP1R14B, CALML3, FAM156A, SNAP25, GSK3B, NCALD, WNT1, GDI2, SNTB2, GRIK1, CDK4, ELOVL7, ITGB3, SPOCK2, SAE1, TUBG1, UBE2N,
RAB3B, TMOD3, KATNB1, ATF1, IGSF21, NFAM1, MYC, STX11, SQSTM1, SORBS1, GRM8, NFKBIL1, CACNA1H, VSNL1, SGK1, MAPK8, HRAS, GABRA5, BMPR2, MYL11, BCL10, SIVA1, PDE1C, DLL1, DLG4,
UBE2E3, ATP2A3, AP2A2, STIM2, RAB6B, STIM1, CALN1, ELAVL2, POTEE, GRIN2C, HSF1, GABRA4, PALS1, RYR3, UBE2U, CLTA, RIMS2, AOAH, DCTN6, TBKBP1, PPP3R2, TPGS2, PATJ, UBE2E2, RHOD,
MPP1, PRKACA, UBA1, STEAP3, SCNN1D, CDK1, MAPT, ITGB8, CHP2, KCNH1, CAMK1D, STX1A, PVALB, GNG3, TAS1R2, NOVA2, CAPN3, PIM2, STAT1, PPP1CA, CAPN1, LIMK1, CHRNG, SMAD5, FLI1,
TCF7L1, CAPZB, EFCAB13, LRRFIP1, EPAS1, ATP13A3, GRM6, SGCE, ATP2B2, UBE2W, SARM1, FRK, GRM2, PTBP2, CAMK2D, UBE2S, CNKSR2, EFCAB9, DLGAP4, ARHGAP12, GSR, MAD1L1, UBE2O, GNA11, DPP6,
EPHB2, RABEPK, ETS1, STX4, RAB6A, FLNB, GLOD4, TNNC2, NLGN1, SNTB1, CAPZA3, CPLX2, OBSL1, CDK15, SPRING1, RIMS1, NPAS3, PTK2B, CHD8, MYPN, GTF2IRD1, NTRK3, UBE2I, PRELID3B, PDLIM5,
LBR, KDM8, MIB2, CDK5, FBLN1, MOB3C, KCND3, GRIA2, ATP6V1B2, PPFIA2, RAP1B, SMAD2, PPP1CB, DNM1, BCL2L1, LRRK1, GRIA4, CABP7, FAM204A, UNC13B, UBA7, ACVR1C, CREBBP, MPP2, ANKIB1,
UBE2D3, PDLIM3, CTNNA1, ERCC6L, NEK3, IFNG, SPECC1L, APOBEC2, SCN9A, STMN1, FKBP6, DCP1B, CAMK2N2, TMEM105, ADD3, MICAL3, PLP1, ITGB2, SYT2, SUMO3, BCAT1, ADCY9, PPP3R1, PSMA2, PACSIN1,
GPRC6A, SBDS, CACNG1, CASQ1, RACGAP1, KCNH6, NIM1K, GPR37L1, SMTNL1, PURG, GRIK3, PDZD2, AXIN1, ATP6V1E2, GAPDH, ROCK1, MBNL2, IRAK3, CNIH2, NCS1, NFKB1, FLNA, TUBA3D, CACNA1S, KCNH7,
APBA1, EPHA8, VAMP5, ZFP90, KRTAP19-3, PTPN20, MAPKAPK3, MYL9, MYL12A, A4GNT, MYOT, RIPK2, CDK16, NELL1, DRD3, HOMER2, MYL4, MYL5, UBE2B, CASP2, SPATA21, SYNPO, PDE7A, JAG2, NXF1,
DRC8, UBA6, RBFOX1, PIK3CG, SCN1A, MYCN, LCK, GRIK5, DLK1, DIP2B, BTN2A2, RPS6KB1, RAB3C, NYAP2, BLK, MAPK12, PCDH15, CARD10, WDR38, KSR1, EPHA6, FAM156B, SIM2, MAPK14, PDZD7,
MBNL1, HTR1A, GID4, UBE2L3, LIN7B, UBE2D2, BCR, CRKL, BCOR, GNA14, CERS4, MAP2, ATP2B1, NDUFA8, AIF1, PKM, EPHB3, IBSP, LARP6, AGAP4, PRKDC, MALT1, BAHD1, RRAD, CACNA1B,
ACTN2, ATP11A, AK2, LRRC1, NAE1, MYL7, ZPLD1, PEBP1, NOVA1, GRM4, CAMK2N1, PI4KB, SUMO4, LIMD2, DOCK3, DCTN1, FBXW11, HIF1A, CACNA1E, CRIP3, TIMD4, ARC, WDR17, HCN1, TMTC3,
TAS1R3, CAPN5, FKBP10, EYS, AGAP5, PAK2, CDH23, TRANK1, PIK3CD, PURA, MAP3K9, MYL2, SORBS2, UBE2A, KCNMA1, NFIX, SYP, UBA2, ANO3, STK26, PORCN, KCNH2, TAS1R1, LRFN5, EFCAB11,
AKAP1, STX1B, DMAC2L, EFCAB7, SYNGAP1, SYT16, MAPK9, EPHB4, CDC42BPG, UBE2D1, LRIG3, SAG, NOTCH1, MUSK, TEX12, MARCHF11, CABP5, RNF10, MED27, APP, HIF3A, ATP2A1, DEF8, SCUBE1, UBE2L6,
AKT3, FXR2, STX19, SYN1, PPP1R2, PLCB2, CLOCK, PARP3, DRD1, THPO, DICER1, RIPK4, LRRC7, ITPR3, CACNA2D3, LONRF2, FBN1, AKT1, CALM3, SRP14, CRTC3, ARID4A, GRIA3, SIPA1L2, IGBP1,
POTEI, LPCAT2, LRFN2, SMTN, CETN3, ZMYND11, PPFIA1, CDC34, DLG5, HPCAL1, NR1H2, PRKAR1A, GUK1, CTNNAL1, SRP68, DVL1, ECHS1, EYA3, GNAQ, UBE2G1, CHRM2, GNAO1, CACYBP, CLSTN3, CLSTN1,
MAPK3, CNIH3, POTEJ, NAGPA, DIP2C, NDST2, ACAP3, MYLK, GABRG2, PLCB1, PRKAR2A, ITGB6, CHRM5, CBLN2, MOCS3, CAMK1, BSN, ITGB7, FREM1, SYT1, PRR14, ARRB2, DDX11, MED13, CIB2,
CHAT, SRP19, PRKACB, CTSD, CACNB4, SMAD4, PPFIA3, CAPN9, DVL3, CDC42BPA, UNC79, PARP1, GRIN3A, ZNF804A, ADCY8, AIF1L, STX3, ACTN1, EPHB1, NRIP3, BACE2, SYNE1, POTEF, SIM1, EPS8L2,
SNED1, CETN2, MAPK7, ZNRF2, MPP3, ATP1A3, CREB1, LRGUK, SENP3, BMAL1, LIMA1, KTN1, SRP72, CACNA1C, SCN3A, SUMO1, CHRM1, ANK3, KCNMB3, TNNC1, CDK18, APPL1, HPCAL4, ANKRD40, CLXN,
DNAAF4, GAPDHS, A1BG-AS1, SPTBN4, ATP2C2, PLCB3, PRKAA1, CAMK4, CABP1, PPP1R1A, TM7SF2, ABL1, MYL6, CAPRIN2, LGI4, GRM1, STK25, LYN, MICAL2, LINC03124, SUMO2, PAX6, COL1A1, ARRB1, KRAS,
GNAI1, IFNGR2, NOTCH4, PLCD1, PLCB4, DISP3, GNAL, CLSTN2, RCHY1, SUSD4, DMPK, PLAU, MAPK6, RNASEH1, CABP4, DAG1, MED6, RASSF4, CAMK1G, KCNJ16, CALML6, KAZN, CASQ2, GMEB1, TMOD1,
NEK6, NEURL1B, GUCA1A, DLG1, SRC, GRIN2D, G6PC2, CACNA1G, PRODH2, SHANK1, TUBA1A, PPP2R5E, NEFL, NEFM, NALCN, SCN2A, CASS4, PALS2, TCF7L2, DNER, MAPK10, SIPA1L3, NUDT2, KHDC1, CACNG3,
RIPK3, EPHA10, SLC4A10, GRM3, EHBP1, MAPK13, ZNF75A, DNAAF2, SCAMP5, EPHA7, PPP1R8, STAT5B, KCNIP3, LZTS1, INSR, TTC5, CD2, PLPP6, CDK5R1, PARP2, CORO2A, ATG7, DEDD, CARD11, APPBP2,
EIF4E2, ANO4, MOS, SRP9, PRKCB, GRIK4, PHACTR4, EPS8L1, ATP6V1E1, BIRC6, EFCAB6, ATP13A2, YWHAZ, PIGA, SCN4A, ATF7IP, VWF, USP32, AKAP5, RRAS, UNC13A, NRXN3, CMPK2, APOOL, CAPN11,
MDM2, RCVRN, CELF1, GNB4, MEF2C, NRXN2, LIN7A, CIB4, ARHGAP32, CCIN, SMAD3, CALB2, SCUBE2, STK38, AKAP6, CDK17, PRODH, EIF4G3, SEC31A, ABL2, EPS8, ATP2A2, ARVCF, STAT5A, TUBA8,
ZNF488, PEX6, RBX1, UBA3, APBA3, FLII, IGF1R, CHPF2, PRKX, UBE2C, ADAD1, ATF7, ERG, CYFIP1, AP3M2, ITPR1, RYR1, HPCA, COL24A1, PICK1, TEN1-CDK3, SYT3, PLCL2, CYFIP2, CALML5,
JAK2, POFUT4, CAPZA2, ESRRG, DOC2B, ATXN2L, SLC5A3, FYN, ATXN2, CALML4, LIN7C, LYPLA1, CABP2, FLNC, ASXL1, CETN1, IRAK4, CLIP3, ACTG1, DBI, ROCK2, TESK2, SNCB, KCNC2, CAMK2A,
PRKCI, INSRR, VDAC1, LRRK2, TNIK, DRD2, TUBB2B, CADPS, NRAS, RASGRF1, STXBP1, COQ5, NPTX2, MEF2A, SCGN, MYL12B, PRKACG, PEA15, TTN, MYL10, CACNG2, ADCY7, PNMA8B, CAMK2B, RUFY1,
CREB5, MED25, PURB, EPHA4, FZD7, SLC3A2, INPP1, AKAP9, UBE2D4, MAPKAPK2, MAPK15, HES1, FZR1, STK16, MAP2K1, ADGRL4, SRP54, SLC4A3, FBN2, MPP7, INS, TSSK1B, CCT5, MAP2K6, FBN3,
PCLO, PPFIBP2, MED13L, CARNS1, KIF17, SMTNL2, DPH3, PIM3, FXR1, BECN1, PLCXD1, TUBB4B, NBR1, KCNN4, CD2AP, NFATC2IP, GRIP1, CARD14, TSC1, CDK2, CACNG8, RBFOX2, IPMK, PPP3CA, EFCAB3,
ATP6AP1, TUBB2A, ACAD11, MYOZ1, CALY, FKBP1B, CHRNE, PIK3CB, DLGAP2, NFAT5, PPP1R7, CTNNA3, POLR2D, EPHA2, UBE2J1, VCL, PAK1, WWC1, KCND2, CLCN3, DBN1, EPHA5, CAPN2, CALM1, PAK3,
LONRF3
